Organism: Homo sapiens
Source: DSigDB
Evidence: text mining of abstracts

Genes named with it (4):
- CYP2C8 (cytochrome P450 family 2 subfamily C member 8): PMID 22792809, 24472606, 24472606, 21435368, 21435368, 23541843
- SLC7A1 (solute carrier family 7 member 1): PMID 24555655, 22380494, 24834726, 23872137, 23369933, 20833429
- LDHA (lactate dehydrogenase A): PMID 22413763, 20820944, 24485406, 20006636, 22108423, 21369715
- GPX1 (glutathione peroxidase 1): PMID 22380494, 20820944, 24751971, 22351102, 24857817, 21288457

Compound: Dichloromercury
